Organism: Homo sapiens
Source: Harmonizome
Statements describing functions of genes distilled from biomedical publications

mir146ab: CXCL8, IL6, MIR146B, NFKB1
liprin: PPFIA1, PPFIBP1
p007of: EPOR, HIF1A
tamponade: NPPB, PMM2
deacylase: NOTUM, OARD1
clobazam: CYP2C19, POR
subplate: AHSG, CMA1, LRP12
occluding: AQP5, GRB7, TRPC3
seh: CCL2, CYP2C8, CYP2C9, CYP2J2, EPHX2, SP1
endomitotic: AURKB, CDKN2D, ROCK1, RUNX1
gemifloxacin: ABCB1, ABCC2
ssu72: AURKB, SSU72, SYMPK
  SSU72 RNA polymerase II CTD phosphatase homolog (S. cerevisiae).  (NCBI Entrez Gene Database, 29101)
malassez: IGF2, IGFBP6
marinum: CAMP, CXCL8, FLOT1
mychigh: MYC, SAE1, UBA2
oligodendroglia: ID2, LOC643387, TF
  Neuroglia consisting of cells similar to but smaller than astrocytes, found in the central nervous system and associated with the formation of myelin. (BRENDA Tissue and Enzyme Source Ontology, BTO_0000770)
p043: CCL2, CCR2
sith: DYSF, RETN
vps53: VPS52, VPS53, VPS54
  vacuolar protein sorting 53 homolog (S. cerevisiae). This gene encodes a protein with sequence similarity to the yeast Vps53p protein. Vps53p is involved in retrograde vesicle trafficking in late Golgi. [provided by RefSeq, Jul 2008] (NCBI Entrez Gene Database, 55275)
ms80: CD40, NFKB1, RIPK2
estramustine: BCL2, HSD17B7
misspliced: CCKBR, U2AF1
mcx36: GJC1, GJD2
mir713p: MIR141, MIR429, MIR7-1
proprionate: IL10, IL13, IL5
cryptococcosis: FCGR2A, FCGR3A, FCGR3B, MBL2, SELL
  An opportunistic mycosis that results_in fungal infection and has_material_basis_in Cryptococcus neoformans or Cryptococcus gattii. (Human Disease Ontology, DOID_12053)
seek1: PSORS1C1, PSORS1C2
s20: MDM2, MSH6, RPS19, TP53
e22: APOE, APP, CIAO2B, SPIB, TCF4
oddi: GAST, MLN

Collection: GeneRIF Biological Term Annotations
